Decreased Susceptibility To Ischemic Brain Injury MP:0006059
Mus musculus, Enrichr library MGI Mammalian Phenotype Level 4 2024

Set type: genes associated with a phenotype
Resource: http://www.informatics.jax.org/

Genes (24):
Pld1, Tlr4, Hsph1, Folh1, Snta1, Ucp2, Mapk8ip1, Nos1, Panx2, Cst3, Gpx3, Dapk1, Apold1, Mmp9, Esm1, Nox4, F11, Stim2, Pla2g4a, Aqp4, Adora2a, Enoph1, Pacc1, Vwf
